SIN3A-related intellectual disability syndrome
Homo sapiens, GenCC gene-disease validity submissions

Identifier: MONDO:0044699

Genes (1):
- SIN3A (SIN3 transcription regulator family member A): definitive (autosomal dominant, ClinGen) PMID:10773092 PMID:27399968; definitive (autosomal dominant, Illumina) PMID:9620804 PMID:27399968; strong (autosomal dominant, G2P) PMID:27399968 PMID:30267900
